GO term: L-cystine transmembrane transporter activity
Species: Homo sapiens
Database: Gene Ontology annotations
Description: Enables the transfer of L-cystine from one side of a membrane to the other.
Identifier: GO:0015184
Parent terms: is a sulfur amino acid transmembrane transporter activity; is a L-amino acid transmembrane transporter activity; is a modified amino acid transmembrane transporter activity
Aspect: molecular function
Evidence codes: IBA biological aspect of ancestor; IDA direct assay; IEA electronic annotation; IMP mutant phenotype; NAS non-traceable author statement; TAS traceable author statement

Genes annotated directly (4):
- CTNS (cystinosin, lysosomal cystine transporter): enables, IDA PMID:11689434; IDA PMID:15128704; IMP PMID:15128704; IDA PMID:22232659; 5 more
- SLC1A4 (solute carrier family 1 member 4): enables, IDA PMID:8101838; IDA PMID:8910405
- SLC3A1 (solute carrier family 3 member 1): enables, TAS PMID:8054986
- SLC7A9 (solute carrier family 7 member 9): enables, IMP PMID:16609684; IBA

Shown not to apply (1):
- SLC1A4 : enables, IDA PMID:8340364

Complexes and other annotated entities (1):
- B(0,+)AT1-rBAT heteromeric amino acid transporter complex: enables, IDA PMID:32494597
